Organism: Rattus norvegicus
Source: Rat Genome Database disease ontology annotations
Evidence codes: ISO sequence orthology

Genes annotated directly (1):
- Fkbp6 (FKBP prolyl isomerase family member 6): ISO from OMIM; ISO from ClinVar PMID:25741868

Disease: spermatogenic failure 77
A spermatogenic failure characterized by extreme oligozoospermia or azoospermia that has material basis in homozygous or compound heterozygous mutation in the FKBP6 gene on chromosome 7q11.23.
Identifier: DOID:0070576
Synonyms: SPGF77
Parent terms: is a autosomal recessive disease; is a spermatogenic failure
